congenital myopathy 20
Rattus norvegicus, Rat Genome Database disease ontology annotations

A congenital myopathy that has material basis in homozygous or compound heterozygous mutation in the RYR3 gene on chromosome 15q13 and that shows wide phenotypic variability. Some patients present in early childhood with proximal muscle weakness affecting the lower and upper limbs resulting in difficulties running and climbing, whereas others present soon after birth with congenital limb or distal contractures.

Identifier: DOID:0081352
Synonyms: CMYO20; CMYP20
Parent terms: is a autosomal recessive disease; is a congenital myopathy
Evidence codes: ISO sequence orthology

Genes annotated directly (1):
- Ryr3 (ryanodine receptor 3): ISO from OMIM; ISO from ClinVar PMID:17576681
